# pharyngitis

Organism: Homo sapiens
Source: Harmonizome dataset GeneRIF Biological Term Annotations
Set type: biological term
Association: gene-biological term associations from literature-supported statements describing functions of genes
Measurement: association by literature curation

An upper respiratory tract disease involving inflammation of the throat or pharynx resulting from bacterial, viral, fungal infections or irritants like pollutants or chemical substances and smoking. The infection is often referred to as sore throat. The symptoms include pain during swallowing, enlarged tonsils coated with a white discharge, runny nose, cough and slight fever. (Human Disease Ontology, DOID_2275)

Genes (8):
SPAG7, NLRP3, TNFRSF1A, MEFV, IL1B, NOD2, FCGR1A, CRP
